Organism: Homo sapiens
Source: Enrichr library Rummagene transcription factors
Set type: gene sets mined from supplementary tables of open-access papers
Resource: https://rummagene.com/

Genes (41):
- ADCK2 (aarF domain containing kinase 2)
- ANKRD13D (ankyrin repeat domain 13D)
- CEPT1 (choline/ethanolamine phosphotransferase 1)
- DDX39B (DExD-box helicase 39B)
- DUS4L (dihydrouridine synthase 4 like)
- EMC6 (ER membrane protein complex subunit 6)
- EML2 (EMAP like 2)
- EML3 (EMAP like 3)
- FASN (fatty acid synthase)
- FHOD1 (formin homology 2 domain containing 1)
- GATB (glutamyl-tRNA amidotransferase subunit B)
- GLI3 (GLI family zinc finger 3)
- GMPR2 (guanosine monophosphate reductase 2)
- HNRNPUL2 (heterogeneous nuclear ribonucleoprotein U like 2)
- IFT122 (intraflagellar transport 122)
- ISYNA1 (inositol-3-phosphate synthase 1)
- KHNYN (KH and NYN domain containing)
- LSM8 (LSM8 homolog, U6 small nuclear RNA associated)
- MAP3K6 (mitogen-activated protein kinase kinase kinase 6)
- MIMS2 (mitochondrial inner membrane structural 2)
- MKLN1 (muskelin 1)
- MOCS2 (molybdenum cofactor synthesis 2)
- MSRB2 (methionine sulfoxide reductase B2)
- MTPN (myotrophin)
- NDUFA5 (NADH:ubiquinone oxidoreductase subunit A5)
- PSMB6 (proteasome 20S subunit beta 6)
- RBM48 (RNA binding motif protein 48)
- RPA3 (replication protein A3)
- SENP7 (SUMO specific peptidase 7)
- TARBP1 (tRNA guanosine 2 -O-methyltransferase TARBP1)
- TINF2 (TERF1 interacting nuclear factor 2)
- TIPARP (TCDD inducible poly(ADP-ribose) polymerase)
- TP53 (tumor protein p53)
- TRIM41 (tripartite motif containing 41)
- TSR1 (TSR1 ribosome maturation factor)
- TXNRD3 (thioredoxin reductase 3)
- VPS13B (vacuolar protein sorting 13 homolog B)
- VPS45 (vacuolar protein sorting 45 homolog)
- VPS9D1 (VPS9 domain containing 1)
- WASL (WASP like actin nucleation promoting factor)
- WHRN (whirlin)

Gene list: PMC10337103-13046 2023 2747 MOESM2 ESM.pdf-25-ENSG00000137504 CREBZF
Study: PMC10337103
